poly(U) RNA binding (GO:0008266)
Caenorhabditis elegans, WormEnrichr library GO Molecular Function AutoRIF Predicted zscore

Set type: genes predicted for the term from their co-expression with genes already linked to it

Genes (200):
abi-1, acly-2, acs-13, aka-1, apx-1, B0432.8, bath-40, C01F1.6, C06A1.4, C16C8.12, C27C12.3, C27D9.1, C50B6.3, C50E3.5, cbd-1, cdc-25.1, cdc-48.1, ced-3, cey-2, cey-3, cgh-1, chin-1, chl-1, chs-1, clk-2,
cpar-1, cpb-3, cpg-1, cpg-2, cpg-3, cye-1, cyp-31A2, D1044.6, daf-18, dagl-2, daz-1, deps-1, dgtr-1, dna-2, egg-1, egg-2, egg-3, egg-4, egg-6, elli-1, ent-5, F19B10.5, F23D12.2, F26G1.1, F31F6.1,
F31F6.2, F31F6.3, F33E11.3, F41H10.3, F43D2.2, F45F2.10, F54E12.2, F55A11.7, F55A12.5, F56C9.10, F56C9.6, gfat-1, gfat-2, gla-3, gld-1, gld-3, gld-4, gldi-5, glh-2, gln-5, glp-1, gls-1, gon-14, gyg-2, H04D03.2,
hop-1, hpo-40, hrde-1, hxk-1, ifet-1, ima-1, ima-2, inpp-4B, inx-22, K09E3.7, K11H3.4, K11H3.8, K12D12.5, kca-1, kin-4, klc-1, klp-19, larp-5, lotr-1, M106.2, maph-1.2, marc-3, meg-1, meg-2, memi-1,
memi-2, memi-3, mex-1, mex-5, mex-6, mip-1, mip-2, mre-11, mrp-4, mrp-7, msh-6, mut-7, nefr-1, nemp-1, nos-1, nos-3, npp-14, npp-7, npp-9, ntl-2.2, oma-2, oops-1, orc-1, par-3, parp-1,
perm-1, pgap-1, picc-1, plk-1, plk-3, pod-1, pold-1, pqn-59, ptc-1, ptr-2, puf-10, puf-11, puf-3, puf-5, puf-6, puf-7, puf-8, pup-2, R04D3.3, R06C7.2, R10H10.7, R119.1, rad-54.L, rcor-1, rev-3,
rga-3, rme-2, rmh-1, rnp-8, rskn-1, samp-1, sel-5, sep-1, smc-6, snpc-1.2, spn-4, sqv-5, sumv-1, sun-1, T01C3.3, T07C4.3, T11G6.5, T19B4.5, T21B10.3, T22D1.5, T24D1.3, tbc-2, tbcd-1, trcs-2, uba-1,
ubxn-6, ufd-3, usip-1, usp-4, W04A8.6, W06B4.1, wago-1, wago-4, wdr-5.3, wee-1.3, xnd-1, xpf-1, Y41D4B.4, Y43E12A.3, Y53C12A.11, Y56A3A.16, Y57A10A.31, Y59A8B.21, Y65A5A.2, zif-1, zipt-7.1, ztf-20, zwl-1, zyg-11, zyg-9
